S-adenosyl-L-methionine transport
Aspergillus nidulans FGSC A4, Gene Ontology annotations

The directed movement of S-adenosylmethionine, S-(5'-adenosyl)-L-methionine, an important intermediate in one-carbon metabolism, into, out of or within a cell, or between cells, by means of some agent such as a transporter or pore.

Identifier: GO:0015805
Synonyms: S-adenosyl methionine transport; S-adenosylmethionine transport; SAM transport
Parent terms: is a sulfur compound transport
Child terms with annotated genes: S-adenosyl-L-methionine transmembrane transport (2)
Aspect: biological process
Evidence codes: IEA electronic annotation

Genes annotated directly (1):
- ANIA_10018 (putative mitochondrial carrier protein (Pet8)): involved in, IEA

Further genes annotated to more specific terms (1):
- ANIA_01269 (putative mitochondrial carrier protein)
